DAXX (death domain associated protein)
Homo sapiens, TransmiR v3, ChIP-seq

Level 1: binding at a predicted promoter (99):
- hsa-let-7c
- hsa-mir-10525
- hsa-mir-10526
- hsa-mir-12115
- hsa-mir-12118
- hsa-mir-12122
- hsa-mir-12136
- hsa-mir-1243
- hsa-mir-125b-1
- hsa-mir-125b-2
- hsa-mir-1293
- hsa-mir-1296
- hsa-mir-1302-4
- hsa-mir-1302-5
- hsa-mir-146a
- hsa-mir-151a
- hsa-mir-1908
- hsa-mir-192
- hsa-mir-194-2
- hsa-mir-219a-1
- hsa-mir-22
- hsa-mir-23b
- hsa-mir-24-1
- hsa-mir-27b
- hsa-mir-28
- hsa-mir-3122
- hsa-mir-3124
- hsa-mir-3128
- hsa-mir-3134
- hsa-mir-3142
- hsa-mir-3148
- hsa-mir-3159
- hsa-mir-3174
- hsa-mir-3183
- hsa-mir-3196
- hsa-mir-3197
- hsa-mir-3605
- hsa-mir-3614
- hsa-mir-3660
- hsa-mir-378h
- hsa-mir-3922
- hsa-mir-3934
- hsa-mir-423
- hsa-mir-4260
- hsa-mir-4287
- hsa-mir-4435-1
- hsa-mir-4471
- hsa-mir-4528
- hsa-mir-4632
- hsa-mir-4645
- hsa-mir-4658
- hsa-mir-4663
- hsa-mir-4669
- hsa-mir-4691
- hsa-mir-4746
- hsa-mir-4782
- hsa-mir-4793
- hsa-mir-4999
- hsa-mir-504
- hsa-mir-5088
- hsa-mir-5186
- hsa-mir-5194
- hsa-mir-548z
- hsa-mir-549a
- hsa-mir-550b-1
- hsa-mir-563
- hsa-mir-568
- hsa-mir-5688
- hsa-mir-582
- hsa-mir-584
- hsa-mir-601
- hsa-mir-603
- hsa-mir-606
- hsa-mir-6081
- hsa-mir-612
- hsa-mir-6504
- hsa-mir-661
- hsa-mir-6721
- hsa-mir-6730
- hsa-mir-6762
- hsa-mir-6782
- hsa-mir-6784
- hsa-mir-6787
- hsa-mir-6791
- hsa-mir-6812
- hsa-mir-6823
- hsa-mir-6825
- hsa-mir-6827
- hsa-mir-6833
- hsa-mir-6888
- hsa-mir-7113
- hsa-mir-7150
- hsa-mir-7846
- hsa-mir-7850
- hsa-mir-7854
- hsa-mir-7976
- hsa-mir-8082
- hsa-mir-9718
- hsa-mir-99a

Level 2: binding at a promoter supported by high-throughput data (32):
hsa-let-7a-2, hsa-mir-100, hsa-mir-1236, hsa-mir-21, hsa-mir-2278, hsa-mir-3064, hsa-mir-3150a, hsa-mir-378d-2, hsa-mir-4258, hsa-mir-4263, hsa-mir-4448, hsa-mir-4485, hsa-mir-4506, hsa-mir-4796, hsa-mir-5047, hsa-mir-5692b, hsa-mir-571, hsa-mir-616, hsa-mir-625, hsa-mir-640, hsa-mir-6508, hsa-mir-6735, hsa-mir-6749, hsa-mir-6750, hsa-mir-6776,
hsa-mir-6814, hsa-mir-6816, hsa-mir-6840, hsa-mir-6844, hsa-mir-6847, hsa-mir-6872, hsa-mir-6883
